# prenatal-onset spinal muscular atrophy with congenital bone fractures

Organism: Homo sapiens
Source: GenCC gene-disease validity submissions

Genes (2):
- ASCC1 (activating signal cointegrator 1 complex subunit 1): supportive (autosomal recessive, Orphanet) PMID:26924529 PMID:28218388
- TRIP4 (thyroid hormone receptor interactor 4): strong (autosomal recessive, Genomics England PanelApp); supportive (autosomal recessive, Orphanet) PMID:26924529 PMID:28218388

Identifier: MONDO:0000209
